Gene list: positive regulation of lipopolysaccharide-mediated signaling pathway
Species: Homo sapiens
Database: Harmonizome dataset GO Biological Process Annotations
Description: Any process that activates or increases the frequency, rate or extent of signaling in response to detection of lipopolysaccharide. (Gene Ontology, GO_0031666)
Link: http://amigo.geneontology.org/amigo/term/GO:0031666
Set type: biological process
Association: gene-biological process associations from curated gene annotations
Measurement: association by literature curation

Genes (7):
- CD180 (CD180 molecule)
- PRKCA (protein kinase C alpha)
- LY86 (lymphocyte antigen 86)
- TRAF6 (TNF receptor associated factor 6)
- LY96 (lymphocyte antigen 96)
- SASH1 (SAM and SH3 domain containing 1)
- MIF (macrophage migration inhibitory factor)
